EEA1
Homo sapiens, miEAA, miRTarBase mature

microRNAs (19):
hsa-miR-5682, hsa-miR-93-5p, hsa-miR-3650, hsa-miR-3152-3p, hsa-miR-17-5p, hsa-miR-335-5p, hsa-miR-509-3p, hsa-miR-6867-5p, hsa-miR-4455, hsa-miR-375-3p, hsa-miR-519d-3p, hsa-miR-106b-5p, hsa-miR-20b-5p, hsa-miR-192-5p, hsa-miR-124-3p, hsa-miR-585-5p, hsa-miR-574-5p, hsa-miR-20a-5p, hsa-miR-101-3p
